Organism: Gallus gallus
Source: Gene Ontology annotations
Aspect: cellular component
Evidence codes: IBA biological aspect of ancestor; IEA electronic annotation; ISS sequence or structural similarity

Genes annotated directly (3):
- HM13 (histocompatibility minor 13): is active in, IBA | located in, IEA
- SPPL2A (signal peptide peptidase like 2A): is active in, IBA | located in, IEA
- SPPL2C (signal peptide peptidase like 2C): is active in, IBA | located in, IEA; ISS

GO term: lumenal side of endoplasmic reticulum membrane
The leaflet of the endoplasmic reticulum membrane that faces the lumen, including any protein embedded in, attached to, or peripherally associated with it.
Identifier: GO:0098553
Parent terms: is a lumenal side of membrane; part of endoplasmic reticulum membrane
